ZBTB5 (zinc finger and BTB domain containing 5)
Homo sapiens, ChEA3 tissue library, other lower GI

Content: genes co-expressed with the factor in samples of this tissue

Co-expressed genes (300):
RBM12 EIF4G2 FOXJ3 RYK ICE1 ZC3H11A UBE4A SP1 POGK TRAPPC11 MAP2K4 PDS5A DYRK1A SEC24B WAC LATS1 ADNP UBTD2 MCMBP CSDE1 BICRAL WDR11 RAPGEF2 CUL3 MEX3C
NUP133 TOPBP1 ECPAS ZNF45 ELP1 SOS1 BTBD1 ZNF12 ATE1 MED23 ZFP62 SMAD4 NR2C2 KIDINS220 WDR48 CCDC6 ZFYVE9 SP3 EIF4B MAP3K7 PPP6R3 NCKAP1 ZMYND11 COPB1 ATG2B
SCAF8 RCOR1 RABEP1 OGT MSH6 MED14 TNKS NCBP1 RALGAPB CDC23 RASA1 USP24 MARCHF6 CAND1 RMND5A PDE8A FAN1 GRSF1 TENT2 HECTD1 TBC1D9 PJA2 MED13 STAG1 TPP2
DHX9 NUP160 SLC71A1 PIK3R4 KDM3A UBE3A EPC2 DNAJC13 AQR NCOA2 RNF38 LRP6 OPA1 PUM2 ZSCAN26 FBXO38 CDK13 SCYL2 HNRNPLL ITPRID2 ALS2 BIVM-ERCC5 PAFAH1B1 DARS2 SOS2
PGM3 OXSR1 VPS54 SF3B1 BRAF ATMIN RFX7 DHX15 DICER1 AMER1 PPP4R3A UBP1 NPEPPS COG3 UBR1 KBTBD2 GPBP1L1 ZZZ3 BRWD3 NHLRC2 GPAM AP1G1 XPO4 RAD21 FEM1B
KLHL12 RAB22A HIPK1 TRAPPC8 TRIM44 NUP205 GSPT1 RAB3GAP2 UBR7 GTF3C4 TAB2 DIP2B MARCHF7 PLRG1 MTMR1 RHOT1 GNA13 SPAG9 PPP3CB TNKS2 TRIP12 FBXW11 SEPTIN2 CEP120 ATF2
MIB1 MAPK1 CUL4A RPRD1B EFCAB14 GSK3B SNX13 ZMYM4 PPP4R1 RELCH SPG11 ARID2 EPG5 ARNT JAK1 INPP5F YWHAQ ATPAF1 MATR3 VAPA LRPPRC SETD2 REPS1 HBP1 MEF2A
CLTC PDCD6IP NRAS IPO8 SEPTIN10 XPO7 DDX47 ABCB10 ARFGEF1 DOP1A SEC23IP PAK2 POLR2B UHRF2 ZNF227 RC3H2 PPM1A KIF13A PAIP1 GTF2I DMTF1 PRKCI KDM6A UBR3 CAPN7
FAM20B COPB2 XRCC5 PLEKHA8 AGO4 KLHL15 EXOC2 CTNNB1 TOP2B OSBPL9 TASOR2 HEATR5B ARHGAP12 CDK8 MAPK8 AFF4 SAP30L ZMYM2 RARS2 ATF7IP WDFY1 USO1 CLASP2 FBXW2 WDR26
MAP4K3 RNF111 UBR5 WWP1 RANBP9 ANKIB1 KPNA4 ZNF518B DLG1 UBQLN1 RBM27 CAPRIN1 LEMD3 RNF169 ZNF644 POLR1B KCTD20 ZC3H7A SACM1L FBXO30 YTHDC2 WAPL ATXN7 PCF11 PHF10
RPS6KC1 DENND11 FHIP2A ZFR AHCTF1 CCDC50 IPO5 RAB3GAP1 MKLN1 DESI2 ZBTB11 ARHGEF12 SLC35A5 PRRC1 RANBP2 FBXL3 RPRD1A GPSM2 GOLGA5 ZKSCAN8 DIS3 TOMM70 DCLRE1A STRN UBR2
TP53BP2 KLHL9 CUL2 ACAP2 QSER1 CANX FBXO34 NFYA BMPR2 ZNF638 MON2 ANKMY2 ZFP28 ZFX INTS6L ZBTB39 BLTP3B MTRR EIF3E FRS2 GTF2H1 SESN1 FBXL4 RLIM GPRASP2
